WNT4 (Homo sapiens): relations recorded in MSigDB transcription factor motif sets

WNT4 has its expression controlled by AHR; ATF3; ESR1; ESRRA; FOXA1; FOXA2; ITGAL; KAT2B; KLF12; MEIS1; MYB; NR3C1 [PMID 23275455]; PAX8; PGR; POU3F1; PPARA; REL; RELA; REPIN1; SP1; STAT3; TFAP4; ZBTB14; ZEB1.